Organism: Candida albicans SC5314
Source: Gene Ontology annotations
Aspect: biological process
Evidence codes: IBA biological aspect of ancestor; IEA electronic annotation; IMP mutant phenotype

Genes annotated directly (4):
- LRG1 (Lrg1p): acts upstream of or within, IEA
- ROM2 (Rho family guanine nucleotide exchange factor): involved in, IBA
- TUS1 (Rho family guanine nucleotide exchange factor): involved in, IBA
- YCK2 (serine/threonine protein kinase): acts upstream of or within, IMP PMID:29107946

Further genes annotated to more specific terms (17):
SIR2 CAALFM_C306150WA RHB1 FLC2 MKC1 CBK1 MKK2 SAC7 GEM1 RHO2 PKC1 NUM11 HAP5 HAP31 SPF1 HAP2 RHO1

GO term: regulation of cell wall organization or biogenesis
Any process that modulates the frequency, rate or extent of cell wall organization or biogenesis.
Identifier: GO:1903338
Synonyms: regulation of cell wall organisation or biogenesis; regulation of cell wall organization or biogenesis at cellular level; regulation of cellular cell wall organisation or biogenesis; regulation of cellular cell wall organization or biogenesis
Parent terms: is a regulation of cellular process
Regulates: regulates cell wall organization or biogenesis
Child terms with annotated genes: regulation of fungal-type cell wall biogenesis (8); regulation of fungal-type cell wall organization (9); regulation of cell wall (1->3)-beta-D-glucan biosynthetic process (5)
